Disease: Opioid abuse
Species: Homo sapiens
Database: DisGeNET, all sources
UMLS: C0029095
Class: Mental or Behavioral Dysfunction

Score 0.3 or more (6):
C9, CES1, PENK, TTC9, NAV3, BMPER

Score 0.1 to 0.3 (3):
RGS2, RGS4, RGS10

Score below 0.1, mostly text-mined (7):
- DRD1 (dopamine receptor D1)
- GHSR (growth hormone secretagogue receptor)
- HCRT (hypocretin neuropeptide precursor)
- IL4 (interleukin 4)
- OPRM1 (opioid receptor mu 1)
- TLR4 (toll like receptor 4)
- PART1 (prostate androgen-regulated transcript 1)
